# heme degradation I

Organism: Homo sapiens
Source: Biocyc, Enrichment Map gene sets

Genes (4):
- BLVRA (biliverdin reductase A)
- HMOX1 (heme oxygenase 1)
- HMOX2 (heme oxygenase 2)
- UGT1A4 (UDP glucuronosyltransferase family 1 member A4)

Identifier: PWY-5874
